# Fibrogenic cell, Gonad

Organism: Mus musculus
Source: CellMarker 2.0
Tissue: Gonad
Condition: normal

Marker genes (2):
- Cd9 (CD9 antigen): experiment (PMID 31573549)
- PDGFRα: experiment (PMID 31573549)

Papers: Contribution of adipogenesis to healthy adipose tissue expansion in obesity. The Journal of clinical investigation 2019 (PMID 31573549)
